Transcription factor: MXD3 (MAX dimerization protein 3)
Species: Homo sapiens
Database: ChEA3 tissue library, breast
Content: genes co-expressed with the factor in samples of this tissue

Co-expressed genes (300):
PTCD1 C1orf35 RAD9A RP11-542C16.2 LSMEM2 TMEM223 NUDT17 GRIN3B HMGN1P38 GTF2IRD1P1 RNASEK-C17orf49 NSUN5P2 BRICD5 MMACHC ZNF428 NACA4P PRICKLE4 SPOUT1 SNRPF FMC1 TMEM120A C1orf56 IL18BP RP11-529J17.3 UBE2J2
CETN3 UQCC3 B3GNT4 RPL27A P2RY11 GATC ECI1 JMJD8 TEDC1 CAPN12 RNASEH2C RSPH9 POLR2E DOC2A GCC1 RCCD1 PHLDA2 ATP5MG UQCC5 TMEM161A STAG3L2 THAP3 TSEN34 C15orf61 SNRPD1
CASKIN1 EIF5AL1 PHKG1 MGMT NPRL3 RP11-315D16.2 RP11-468E2.4 PCLAF HMGN1P20 RPS27A DAQB-143M3.10 GPR37L1 ABT1 TIMM13 LENG1 ANAPC11 RP11-163E9.1 RPS7P11 OLFM3 TBCA IAH1 EME1 LRRC75A DRC12 RBM8A
FDX2 THG1L EGFL8 PRMT2 NDUFA3 ATP5MJ TMA7 EMG1 TTF1 COX5B ATP5MC3 CTD-2192J16.22 P2RX5-TAX1BP3 TMEM11 MRPS12 CLUL1 HDDC3 SOX12 FGFBP3 RPAIN POLR2L AC007192.4 MMAB SNRPG CTC-260F20.3
TRMT112 RP11-367E12.4 RPS3 IGFLR1 DDTL PIGM FUZ MRGBP RPL23AP31 ANP32B PSMC1 SRP14 TEN1-CDK3 GADD45GIP1 TMEM258 CATSPERH HMGB1P5 UBE2I UPF3AP2 RP11-356M20.2 RP4-583P15.15 JTB PHYKPL AP4M1 NSUN5
EMC3-AS1 NUP93 RNF187 RPL23AP57 DNAJC30 EEF1AKMT1 EIF3CL HYPK PPT2-EGFL8 SURF6 NOX1 MESD PET100 RPL23AP38 ZNF576 STAG3L1 SETD6 RP11-434D12.1 FAM133DP SNRPD3 CTU1 VARS2 UQCC2 MRPS18B SNF8
NFATC2IP SLC25A11 CDT1 RPS27L RPRM TIMM8B CISD3 URAHP RP11-345J4.5 ZC3H15 CBARP CENATAC CTC-479C5.12 ZBTB7A TRAPPC2L HOXC9 AFG3L2P1 RPS28 DUS3L ISY1 TOMM7 FOXH1 URM1 C5orf63 CBX3
RP4-777O23.3 PSMD9 MRPS11 AP1M1 DKC1 LDHAL6A EMILIN3 GPANK1 RPL36A Z97634.3 TMEM134 ING2 KNOP1 UBE2S PMFBP1 TIMM29 NSA2 RPLP1 C8orf82 FOXP1 RP11-397E7.2 DSN1 NUDCD2 CTRL GPATCH4
ENY2 EIF2S2 RNF168 RBM17 RP11-324H7.1 CLIC2 SNRPB2 RPUSD2 BAIAP3 TMEM53 SHOX COX19 DNAJC17 GS1-393G12.13 PRMT1 MRPS21 SNX21 DUT XRRA1 RPL12P42 PGP C21orf58 TRIM59 RP11-435I10.4 PMS2P7
DYNC2I1 NDUFA2 PTRHD1 POLR2J XXBAC-BCX105D18.9 THTPA RMND5B HMGN5 YIPF2 DNASE1 EIF2B4 ELOB ELAVL1 SRA1 NUDT22 CHCHD1 STIMATE-MUSTN1 ATP6V1C2 GFER CABP7 CFDP1 COA8 MRPS25 VPS72 GTF2H5
NR2C2AP RP11-468E2.2 ECE2 RP11-574K11.31 CCDC25 AKAP8 SFXN4 DALRD3 RPS14 UQCC6 MRPL11 RTF1 CHCHD5 SPOP ALKBH7 MMP24 LYRM2 FAM161B ZNF579 HMGN1P26 BRD7 MRPL57 RPL37A GNB1L PAQR4
APC2 RHOXF2 CHRNE PPCDC TREH WDR83 MND1 CMC1 NTMT1 ZFPM1 PTPN1 HMGB1 CHAF1A JMJD4 MLLT3 PDAP1 MRPL52 RP11-603J24.9 MESP1 TBC1D7 PTGDR2 FAU STOML2 SNX22 POLR1G
